# GDP-L-galactose phosphorylase activity

Organism: Arabidopsis thaliana
Source: Gene Ontology annotations
Aspect: molecular function
Evidence codes: IEA electronic annotation

Catalysis of the reaction: GDP-beta-L-galactose + phosphate = beta-L-galactose-1-phosphate + GDP.

Genes annotated directly (2):
- VTC2 (GDP-L-galactose phosphorylase 1): enables, IEA
- VTC5 (GDP-L-galactose phosphorylase VITAMIN C DEFECTIVE 5 (VTC5)): enables, IEA

Identifier: GO:0080047
Synonyms: galactose-1-phosphate guanylyltransferase (GDP) activity; GDP:galactose-1-phosphate guanyltransferase activity
Parent terms: is a guanylyltransferase activity
